GO term: phagosome maturation
Species: Danio rerio
Database: Gene Ontology annotations
Description: A process that is carried out at the cellular level which results in the arrangement of constituent parts of a phagosome within a cell. Phagosome maturation begins with endocytosis and formation of the early phagosome and ends with the formation of the hybrid organelle, the phagolysosome.
Identifier: GO:0090382
Parent terms: is a organelle organization
Child terms with annotated genes: phagolysosome assembly (4)
Aspect: biological process
Evidence codes: IEA electronic annotation; IMP mutant phenotype; ISS sequence or structural similarity

Genes annotated directly (3):
- rab14l (RAB14, member RAS oncogene family, like): involved in, IEA
- slc37a2 (solute carrier family 37 member 2): acts upstream of or within, IMP PMID:30880002
- zgc:91968 (zgc:91968): involved in, ISS

Further genes annotated to more specific terms (4):
- atp6v0a1a (ATPase H+ transporting V0 subunit a1a)
- pikfyve (phosphoinositide kinase, FYVE finger containing)
- rab34b (RAB34, member RAS oncogene family b)
- tmem175 (transmembrane protein 175)
